Curated Gene Ontology annotations of one organism
Evidence codes: ISS sequence or structural similarity

alpha-amylase activity (molecular function, GO:0004556)
- Amyrel (Alpha-amylase-related protein): enables, ISS

Organism: Drosophila ercepeae
